Pathway: Acetate utilization
Species: Homo sapiens
Database: PANTHER Pathway, Enrichment Map gene sets
Identifier: P02722

Genes (3):
ACSS3 ACSS2 ACSS1
